increased CXCL10 level
Mus musculus, Mouse Genome Informatics, Mammalian Phenotype annotations of single-gene genotypes

increase in the amount of CXCL10 protein, a pro-inflammatory cytokine that is secreted by a wide range of cell types in response to interferon-gamma, and produces its effects by binding to the cell surface chemokine receptor CXCR3

Identifier: MP:0031226
Synonyms: elevated CXCL10 level; increased C-X-C motif chemokine ligand 10 level; increased gamma-IP10 level; increased IFN gamma-inducible protein 10 level; increased interferon gamma-induced protein 10 level; increased IP-10 level
Parent terms: is a increased chemokine level; is a abnormal CXCL10 level
Child terms with annotated genes: increased circulating CXCL10 level (4)

Genes whose perturbation gives this phenotype (2):
- Adar (adenosine deaminase, RNA-specific): Adar<em3Qwan>/Adar<em3Qwan> PMID:34332594
- Aire (autoimmune regulator): Aire<tm1Mand>/Aire<+> PMID:22490868

Further genes annotated to more specific terms (4):
- Pld4 (phospholipase D family member 4)
- Asah1 (N-acylsphingosine amidohydrolase 1)
- Cav1 (caveolin 1, caveolae protein)
- Sros1 (non-coding RNA suppressor of Stat1)
